# lipid transport (GO:0006869)

Organism: Caenorhabditis elegans
Source: WormEnrichr library GO Biological Process AutoRIF Predicted zscore
Set type: genes predicted for the term from their co-expression with genes already linked to it

Genes (200):
aakg-1, acl-12, adm-2, aex-3, akap-1, ark-1, atf-7, atgp-1, B0198.3, B0353.1, B0546.3, bam-2, bar-1, bris-1, C15H9.4, C24A8.6, C34F6.10, C44H9.5, camt-1, cdh-1, cebp-1, cest-26, cfi-1, clp-4, cpt-1,
crim-1, cyld-1, daf-19, daf-4, daf-5, daf-8, dep-1, dip-2, dkf-2, dnbp-1, dyn-1, egl-10, egl-19, egl-4, egl-44, egl-8, ephx-1, etr-1, exc-5, exc-7, F07C6.4, F22B7.1, F25F8.1, F26F12.3, F28C1.3,
F32B5.6, F32B5.7, F40B5.2, F53C11.5, F54C8.6, fbxl-1, fln-2, fmil-1, fnip-2, frm-7, fzr-1, gbb-1, gck-4, gfrl-1, gid-2, gon-2, gpb-1, gpcp-1, hda-4, hif-1, hpo-11, hum-1, ikb-1, ikke-1, ipla-2,
jac-1, jip-1, K02A6.3, K09F5.6, K10C3.4, klc-2, klp-4, kpc-1, let-526, lin-14, lin-17, lin-59, lst-6, M01B12.4, M01H9.3, M02E1.1, madd-2, magi-1, max-1, mig-38, mig-39, miz-1, mlk-1, mnk-1, mpz-1,
mtm-10, ncr-1, nhl-2, nhr-126, nhr-138, nhr-20, nhr-3, nhr-70, nhr-88, nhr-96, nhx-4, nkb-1, nlr-1, nrx-1, olrn-1, par-1, pde-2, pde-3, phkb-1, pkc-1, plc-1, plx-1, plx-2, pry-1, psd-1,
ptp-1, ptp-3, R04E5.8, R07E4.1, rab-11.1, rabx-5, rbc-1, rbc-2, ret-1, rga-9, rin-1, rpi-2, rpm-1, scrm-1, shn-1, siah-1, skn-1, sma-9, smp-1, snx-27, spc-1, sup-37, syd-1, syg-1, syx-2,
T01E8.1, T04C9.1, T28B11.1, T28D6.4, tax-6, tbc-13, tbc-14, ten-1, toca-1, toe-4, tol-1, tpa-1, ttx-1, ttyh-1, tub-2, ubc-8, unc-108, unc-11, unc-116, unc-14, unc-16, unc-2, unc-26, unc-33, unc-34,
unc-44, unc-51, unc-53, unc-60, unc-70, unc-73, unc-94, vab-1, vhp-1, vps-32.1, vps-50, W09D10.4, wdfy-3, Y17G7B.21, Y39G10AR.11, Y43F8C.3, Y50D7A.8, Y54G2A.26, Y64G10A.7, Y71G10AR.4, zag-1, ZC443.3, zfh-2, zfp-1, zoo-1
